Organism: Drosophila melanogaster
Source: Alliance of Genome Resources disease annotations
Evidence codes: IEA electronic annotation

Associated genes (4):
- Cyp18a1 (Cytochrome P450 18a1): implicated via orthology, IEA based on CYP2C19 (Hsa)
- Cyp303a1 (Cytochrome P450 303a1): implicated via orthology, IEA based on CYP2C19 (Hsa)
- Cyp304a1 (Cytochrome P450 304a1): implicated via orthology, IEA based on CYP2C19 (Hsa)
- Cyp305a1 (Cytochrome P450 305a1): implicated via orthology, IEA based on CYP2C19 (Hsa)

Disease: eosinophilic esophagitis
An esophagitis characterized by inflammation involving eosinophils located in esophagus.
Identifier: DOID:13922
Synonyms: EE; EOE1; EOE2; Eosinophilic Chronic Esophagitides; Eosinophilic Chronic Esophagitis; Eosinophilic Esophagitides
Parent terms: is a esophagitis; is a Eosinophilia; is a Immediate Hypersensitivity
